# glutamate-tRNA ligase activity

Organism: Dictyostelium discoideum
Source: Gene Ontology annotations
Aspect: molecular function
Evidence codes: IBA biological aspect of ancestor; IEA electronic annotation; ISS sequence or structural similarity

Catalysis of the reaction: ATP + L-glutamate + tRNA(Glu) = AMP + diphosphate + L-glutamyl-tRNA(Glu).

Genes annotated directly (2):
- gluS (glutamate-tRNA ligase): enables, IEA; ISS; IBA
- mgluS (glutamate-tRNA ligase): enables, IEA; IBA

Identifier: GO:0004818
Synonyms: glutamyl-tRNA synthetase activity
Parent terms: is a aminoacyl-tRNA ligase activity
